Gene list: FBXL21
Species: Homo sapiens
Database: Harmonizome dataset Pathway Commons Protein-Protein Interactions
Description: F-box and leucine-rich repeat protein 21 (gene/pseudogene). This gene encodes a member of the F-box protein family which is characterized by an approximately 40 amino acid motif, the F-box. The F-box proteins constitute one of the four subunits of ubiquitin protein ligase complex called SCFs (SKP1-cullin-F-box), which function in phosphorylation-dependent ubiquitination. The F-box proteins are divided into 3 classes: Fbws containing WD-40 domains, Fbls containing leucine-rich repeats, and Fbxs containing either different protein-protein interaction modules or no recognizable motifs. The protein encoded by this gene belongs to the Fbls class and, in addition to an F-box, contains 6 tandem leucine-rich repeats. The amino acid sequence of this protein is highly similar to that of f-box and leucine-rich repeat protein 3A. Comparisons of this gene to orthologous sequences suggest that it may be a pseudogene, and may no longer express a functional protein.[provided by RefSeq, Aug 2009] (NCBI Entrez Gene Database, 26223)
Link: http://www.ncbi.nlm.nih.gov/gene/26223
Set type: interacting protein
Association: protein-protein associations from low-throughput or high-throughput protein-protein interaction data
Measurement: association by data aggregation

Genes (4):
SKP1, CRY1, CRY2, CUL1
